Gene list: cos-1
Species: Homo sapiens
Database: Harmonizome dataset Phosphosite Textmining Biological Term Annotations
Set type: biological term
Association: protein-biological term associations by occurrence of biological term in abstracts of publications describing phosphosite on protein
Measurement: association by text-mining

Genes (57):
- PNPLA8 (patatin like domain 8, phospholipase A2)
- RAPGEF1 (Rap guanine nucleotide exchange factor 1)
- NCOA1 (nuclear receptor coactivator 1)
- SYK (spleen associated tyrosine kinase)
- RARG (retinoic acid receptor gamma)
- PTPRC (protein tyrosine phosphatase receptor type C)
- SRC (SRC proto-oncogene, non-receptor tyrosine kinase)
- STAR (steroidogenic acute regulatory protein)
- EIF2S1 (eukaryotic translation initiation factor 2 subunit alpha)
- PPP1R12A (protein phosphatase 1 regulatory subunit 12A)
- INSR (insulin receptor)
- CBLB (Cbl proto-oncogene B)
- KCNJ2 (potassium inwardly rectifying channel subfamily J member 2)
- MDM2 (MDM2 proto-oncogene)
- PTPN11 (protein tyrosine phosphatase non-receptor type 11)
- MAPT (microtubule associated protein tau)
- PRKCA (protein kinase C alpha)
- PLEK (pleckstrin)
- PECAM1 (platelet and endothelial cell adhesion molecule 1)
- AIP (AHR interacting HSP90 co-chaperone)
- RUFY1 (RUN and FYVE domain containing 1)
- SLK (STE20 like kinase)
- TCEAL1 (transcription elongation factor A like 1)
- CUL5 (cullin 5)
- ESR1 (estrogen receptor 1)
- MC4R (melanocortin 4 receptor)
- RARA (retinoic acid receptor alpha)
- ARRB2 (arrestin beta 2)
- PTS (6-pyruvoyltetrahydropterin synthase)
- RXRA (retinoid X receptor alpha)
- PPARA (peroxisome proliferator activated receptor alpha)
- UGT2B7 (UDP glucuronosyltransferase family 2 member B7)
- NR3C1 (nuclear receptor subfamily 3 group C member 1)
- MAPK3 (mitogen-activated protein kinase 3)
- AFAP1 (actin filament associated protein 1)
- MAP2 (microtubule associated protein 2)
- NOS3 (nitric oxide synthase 3)
- EGFR (epidermal growth factor receptor)
- STX17 (syntaxin 17)
- SPTBN1 (spectrin beta, non-erythrocytic 1)
- HSPA1A (heat shock protein family A (Hsp70) member 1A)
- ARNT (aryl hydrocarbon receptor nuclear translocator)
- NPHS1 (NPHS1 adhesion molecule, nephrin)
- MAP2K1 (mitogen-activated protein kinase kinase 1)
- MEP1B (meprin A subunit beta)
- AR (androgen receptor)
- KIT (KIT proto-oncogene, receptor tyrosine kinase)
- PRKG2 (protein kinase cGMP-dependent 2)
- ATP7B (ATPase copper transporting beta)
- ESR2 (estrogen receptor 2)
- MOS (MOS proto-oncogene, serine/threonine kinase)
- GSK3B (glycogen synthase kinase 3 beta)
- RPS6KA1 (ribosomal protein S6 kinase A1)
- AKT2 (AKT serine/threonine kinase 2)
- PTK6 (protein tyrosine kinase 6)
- AKT1 (AKT serine/threonine kinase 1)
- MAPK1 (mitogen-activated protein kinase 1)
